benzoate transport
Escherichia coli K-12, Gene Ontology annotations

The directed movement of benzoate, the anion of benzoic acid (benzenecarboxylic acid) into, out of or within a cell, or between cells, by means of some agent such as a transporter or pore.

Identifier: GO:0042919
Parent terms: is a monocarboxylic acid transport
Aspect: biological process
Evidence codes: IEA electronic annotation

Genes annotated directly (1):
- ydcO (putative transport protein YdcO): involved in, IEA
